GO term: autophagosome-endosome fusion
Species: Rattus norvegicus
Database: Gene Ontology annotations
Description: The process in which an autophagosome fuses with an endosome to create an intermediate autophagic organelle called amphisome.
Identifier: GO:0061910
Parent terms: is a vesicle fusion; part of macroautophagy
Aspect: biological process
Evidence codes: IBA biological aspect of ancestor; IEA electronic annotation; ISO sequence orthology

Genes annotated directly (1):
- Rubcnl (rubicon like autophagy enhancer): involved in, IBA; IEA; ISO
